# Methylspinazarin

Organism: Homo sapiens
Source: Probes & Drugs

Targets (9):
- ALDH1A1 (aldehyde dehydrogenase 1 family member A1): biochemical pActivity 4.6
- FBXO3 (F-box protein 3): biochemical pActivity 4.85
- FFP: biochemical pActivity 4.35
- HPGD (15-hydroxyprostaglandin dehydrogenase): biochemical pActivity 4.55
- KDM4E (lysine demethylase 4E): biochemical pActivity 4.5
- KMT2A (lysine methyltransferase 2A): biochemical pActivity 4.43
- MAPT (microtubule associated protein tau): biochemical pActivity 4.85
- MEN1 (menin 1): biochemical pActivity 4.43
- RECQL (RecQ like helicase): biochemical pActivity 5.0
